ACVR1
Homo sapiens, Harmonizome dataset Pathway Commons Protein-Protein Interactions

activin A receptor, type I. Activins are dimeric growth and differentiation factors which belong to the transforming growth factor-beta (TGF-beta) superfamily of structurally related signaling proteins. Activins signal through a heteromeric complex of receptor serine kinases which include at least two type I ( I and IB) and two type II (II and IIB) receptors. These receptors are all transmembrane proteins, composed of a ligand-binding extracellular domain with cysteine-rich region, a transmembrane domain, and a cytoplasmic domain with predicted serine/threonine specificity. Type I receptors are essential for signaling; and type II receptors are required for binding ligands and for expression of type I receptors. Type I and II receptors form a stable complex after ligand binding, resulting in phosphorylation of type I receptors by type II receptors. This gene encodes activin A type I receptor which signals a particular transcriptional response in concert with activin type II receptors. Mutations in this gene are associated with fibrodysplasia ossificans progressive. [provided by RefSeq, Jul 2008] (NCBI Entrez Gene Database, 90)

Link: http://www.ncbi.nlm.nih.gov/gene/90
Set type: interacting protein
Association: protein-protein associations from low-throughput or high-throughput protein-protein interaction data
Measurement: association by data aggregation

Genes (284):
AAK1, ABL1, ABL2, ACAD11, ACOX3, ACTB, ACTN4, ACVR1B, ACVR2A, ACVR2B, ADAM28, ADCK1, ADK, AFF4, AHRR, AJUBA, ALDOA, ALK, ALPK3, ANAPC5, ANAPC7, ANP32A, ANXA2, AP2A1, AP2B1,
AP2M1, ARAF, ARL13B, ATAD3B, ATF2, ATM, ATP5F1A, ATP5F1B, ATP5F1C, AURKA, AURKB, AXL, AZI2, BAMBI, BCR, BMP2, BMP2K, BMP7, BMPR1A, BMPR2, BRAF, BRD3, BRD4, BTK, C2CD5,
CAD, CAMK2B, CAMK2D, CAMK2G, CAMKK2, CCNH, CDK1, CDK12, CDK14, CDK2, CDK5, CDK7, CDK9, CHN1, CLK1, COQ8A, CREBBP, CSK, CSNK1A1, CSNK1D, CSNK1E, CSNK1G3, CSNK2A1, CSNK2A2, CSNK2B,
DCAF6, DCK, DCTPP1, DDR1, DOK1, DOK2, DUSP13B, DYRK1A, EIF2AK1, EIF2AK4, EIF3J, ENG, EPHA2, EPHA7, EPHB1, EPHB2, EPHB4, FANCL, FBXO30, FBXO44, FCHO1, FER, FGD6, FGFR1, FKBP1A,
FKBP4, FNTA, FRK, FRYL, FYN, G3BP1, GAK, GAPVD1, GDF5, GFPT1, GRAMD1A, GSK3A, GSK3B, HCK, HIPK1, HNF4A, HRAS, HRNR, HSP90AB1, IGSF1, IKBKB, IKBKE, ILKAP, INHBA, INHBB,
INHBC, INPPL1, IRAK1, JAK1, JAK2, KIT, KLHL35, LIMK1, LIMK2, LSM14A, LYN, MAP2K2, MAP3K1, MAP3K11, MAP3K2, MAP3K3, MAP3K4, MAP3K7, MAP3K7CL, MAP4K2, MAP4K3, MAP4K5, MAPK1, MAPK10, MAPK14,
MAPK3, MAPK6, MAPK8, MAPK9, MARK2, MARK3, MARK4, MELK, MERTK, MLLT1, MNAT1, MST1R, MTOR, NAA20, NCK2, NEK11, NEK8, NEK9, NKIRAS1, NLK, NQO2, NRAS, NTRK1, NUAK1, NUAK2,
ONECUT1, PAK1, PAK4, PDE4A, PDHA1, PDPK1, PEG10, PIP4K2C, PKMYT1, PKN1, PKN3, PLEK, PLEKHB1, PLEKHJ1, PLK4, PRKAA1, PRKAB1, PRKAB2, PRKCA, PRKCB, PRKCD, PRKCQ, PRKD2, PRKDC, PTK2,
PTK2B, PTK6, PTPN18, RAB17, RAB25, RAB33B, RAB3B, RAB6B, RAP2A, RASD2, RASL12, RHEBL1, RHOBTB1, RHOD, RHOJ, RIPK2, RPS27A, RPS6KA1, RPS6KA2, RPS6KA3, RRAS, RRAS2, RXRA, SACK1A, SEC16A,
SHC1, SIK2, SIK3, SKIC8, SLK, SMAD1, SMAD2, SMAD3, SMAD5, SMAD6, SMAD7, SMAD9, SMURF1, SOCS6, SPEG, SQSTM1, SRC, SRRM2, SSB, STAT1, STK16, STK4, STX8, SYK, TANK,
TAOK1, TAOK3, TBK1, TBKBP1, TEC, TESK2, TGFBR1, TGFBR2, THRB, TMEM94, TMX1, TNFRSF14, TNIK, TNK1, TNK2, TRAF2, TSC22D1, TTC17, TTC27, TTN, TUBA1B, TYK2, UBA52, UBE2E3, UBXN1,
UHMK1, ULK3, USP15, USP21, USP39, VDR, VEPH1, WEE1, YES1
